Structure: superior vena cava
Species: Mus musculus
Database: Alliance of Genome Resources curated wild-type expression
Identifier: EMAPA:18417
Parent terms: is a vena cava
Child terms with annotated genes: left superior vena cava (9); right superior vena cava (10)
Aspect: anatomical structure

Genes expressed here (9):
- Krit1 (KRIT1, ankyrin repeat containing): (TS22, RNA in situ) PMID:16455310
- Vsnl1 (visinin-like 1): (TS26, immunohistochemistry) PMID:22138150; (TS25, immunohistochemistry) PMID:22138150; 1 more
- Abhd2 (abhydrolase domain containing 2): (TS28, knock-in reporter) PMID:15721306
- Prrx1 (paired related homeobox 1): (TS22, RNA in situ) PMID:7577675
- Myl1 (myosin, light polypeptide 1): (TS21, RNA in situ) PMID:9689582
- Pdcd10 (programmed cell death 10): (TS22, RNA in situ) PMID:16455310
- Adipor1 (adiponectin receptor 1): (TS23, RNA in situ) PMID:15939384
- Tagln2 (transgelin 2): (TS28, immunohistochemistry) PMID:12049783
- Ccm2 (cerebral cavernous malformation 2): (TS22, RNA in situ) PMID:16455310

Further genes annotated to more specific terms (10):
Acta2, Actc1, Atp2a2, Gata6, Glmn, Myh6, Myl4, Myl7, Shox2, Tbx5
